Relations of Homo sapiens SPPL3 in MSigDB transcription factor motif sets, through Pathway Commons

SPPL3 has its expression controlled by ARNT; BPTF; GTF3A; LEF1; MAX; MAZ; MYC; REPIN1; SP1; SREBF1; TCF3; ZEB1.